Organism: Homo sapiens
Source: miEAA, NPInter precursor

microRNAs (3):
hsa-mir-122, hsa-mir-150, hsa-mir-6807

microRNA set: MAFG-AS1
